LPGAT1-AS1
Homo sapiens, Enrichr library lncHUB lncRNA Co-Expression

Set type: genes whose expression correlates most with the named gene across public RNA-seq samples
Resource: https://amp.pharm.mssm.edu/lnchub/

Genes (100):
- A1BG (alpha-1-B glycoprotein)
- ABCG5 (ATP binding cassette subfamily G member 5)
- AGT (angiotensinogen)
- AGXT (alanine--glyoxylate aminotransferase)
- AHSG (alpha 2-HS glycoprotein)
- ALB (albumin)
- AMBP (alpha-1-microglobulin/bikunin precursor)
- ANGPTL8 (angiopoietin like 8)
- APOA2 (apolipoprotein A2)
- APOB (apolipoprotein B)
- APOC1 (apolipoprotein C1)
- APOC2 (apolipoprotein C2)
- APOC4-APOC2 (APOC4-APOC2 readthrough (NMD candidate))
- APOH (apolipoprotein H)
- APOM (apolipoprotein M)
- ASGR1 (asialoglycoprotein receptor 1)
- ASGR2 (asialoglycoprotein receptor 2)
- C17orf100 (chromosome 17 open reading frame 100)
- C2 (complement C2)
- C4BPB (complement component 4 binding protein beta)
- C8G (complement C8 gamma chain)
- CCL15 (C-C motif chemokine ligand 15)
- CD160 (CD160 molecule)
- CEBPA (CCAAT enhancer binding protein alpha)
- CFHR1 (complement factor H related 1)
- CFHR2 (complement factor H related 2)
- CHST13 (carbohydrate sulfotransferase 13)
- CRIP3 (cysteine rich protein 3)
- CYP2D6 (cytochrome P450 family 2 subfamily D member 6 (gene/pseudogene))
- DECR2 (2,4-dienoyl-CoA reductase 2)
- EPHX1 (epoxide hydrolase 1)
- F10 (coagulation factor X)
- F2 (coagulation factor II, thrombin)
- F7 (coagulation factor VII)
- GALK1 (galactokinase 1)
- GALT (galactose-1-phosphate uridylyltransferase)
- GAMT (guanidinoacetate N-methyltransferase)
- GLYCTK (glycerate kinase)
- GOLT1A (golgi transport 1A)
- GPR52 (G protein-coupled receptor 52)
- HCN3 (hyperpolarization activated cyclic nucleotide gated potassium channel 3)
- HEATR9 (HEAT repeat containing 9)
- HJV (hemojuvelin BMP co-receptor)
- HSPB9 (heat shock protein family B (small) member 9)
- ITIH1 (inter-alpha-trypsin inhibitor heavy chain 1)
- ITIH2 (inter-alpha-trypsin inhibitor heavy chain 2)
- ITIH3 (inter-alpha-trypsin inhibitor heavy chain 3)
- KLB (klotho beta)
- KRTAP5-6 (keratin associated protein 5-6)
- LPGAT1 (lysophosphatidylglycerol acyltransferase 1)
- MBNL3 (muscleblind like splicing regulator 3)
- MLXIPL (MLX interacting protein like)
- MPST (mercaptopyruvate sulfurtransferase)
- MST1 (macrophage stimulating 1)
- NR1I3 (nuclear receptor subfamily 1 group I member 3)
- NUDT13 (nudix hydrolase 13)
- OCLM
- PAQR9 (progestin and adipoQ receptor family member 9)
- PDE6C (phosphodiesterase 6C)
- PLA2G12B (phospholipase A2 group XIIB)
- PLIN5 (perilipin 5)
- PRAP1 (proline rich acidic protein 1)
- PROC (protein C, inactivator of coagulation factors Va and VIIIa)
- RC3H1 (ring finger and CCCH-type domains 1)
- SCLY (selenocysteine lyase)
- SEC16B (SEC16 homolog B, endoplasmic reticulum export factor)
- SERPIND1 (serpin family D member 1)
- SERPINF2 (serpin family F member 2)
- SLC10A5 (solute carrier family 10 member 5)
- SLC17A9 (solute carrier family 17 member 9)
- SLC22A9 (solute carrier family 22 member 9)
- SLC30A10 (solute carrier family 30 member 10)
- SLC38A3 (solute carrier family 38 member 3)
- SLC38A9 (solute carrier family 38 member 9)
- SMLR1 (small leucine rich protein 1)
- SPDYE1 (speedy/RINGO cell cycle regulator family member E1)
- SPDYE16 (speedy/RINGO cell cycle regulator family member E16)
- SPDYE2 (speedy/RINGO cell cycle regulator family member E2)
- SPDYE21 (speedy/RINGO cell cycle regulator family member E21)
- SPDYE2B (speedy/RINGO cell cycle regulator family member E2B)
- SPDYE5 (speedy/RINGO cell cycle regulator family member E5)
- SPDYE6 (speedy/RINGO cell cycle regulator family member E6)
- SPDYE8 (speedy/RINGO cell cycle regulator family member E8)
- TAS2R39 (taste 2 receptor member 39)
- TFR2 (transferrin receptor 2)
- THPO (thrombopoietin)
- TM4SF5 (transmembrane 4 L six family member 5)
- TMEM86B (transmembrane protein 86B)
- TMPRSS6 (transmembrane serine protease 6)
- TOR1AIP2 (torsin 1A interacting protein 2)
- TSACC (TSSK6 activating cochaperone)
- TTC31 (tetratricopeptide repeat domain 31)
- TTC39C (tetratricopeptide repeat domain 39C)
- VNN3P (vanin 3, pseudogene)
- VTN (vitronectin)
- XYLB (xylulokinase)
- ZKSCAN3 (zinc finger with KRAB and SCAN domains 3)
- ZNF511-PRAP1 (ZNF511-PRAP1 readthrough)
- ZNF563 (zinc finger protein 563)
- ZNF782 (zinc finger protein 782)
